Organism: Homo sapiens
Source: miEAA, NPInter mature

microRNAs (27):
- hsa-miR-221-3p
- hsa-miR-503-3p
- hsa-miR-151a-3p
- hsa-miR-199b-5p
- hsa-miR-3139
- hsa-miR-125a-3p
- hsa-miR-4306
- hsa-miR-1249-3p
- hsa-miR-106a-3p
- hsa-miR-4644
- hsa-miR-125b-5p
- hsa-miR-423-5p
- hsa-miR-328-3p
- hsa-miR-147b-3p
- hsa-miR-152-3p
- hsa-miR-346
- hsa-miR-187-3p
- hsa-miR-212-5p
- hsa-miR-4319
- hsa-miR-216a-3p
- hsa-miR-744-3p
- hsa-miR-331-3p
- hsa-miR-3184-3p
- hsa-miR-532-3p
- hsa-miR-151b
- hsa-miR-199a-5p
- hsa-miR-185-3p

microRNA set: AC009133.15
